Organism: Homo sapiens
Source: Harmonizome
Biomolecular interactions between metabolites and proteins, such as processing enzymes, curated from literature

ECHS1, EHHADH, HADHA, HIBCH (3-Hydroxypropionyl-CoA)
AMDHD1, FTCD (Formiminoglutamic acid)
FASN (trans-Dodec-2-enoic acid)
COQ2 (4-Hydroxybenzoic acid; A monohydroxybenzoic acid that is benzoic acid carrying a hydroxy substituent at C-4 of the benzene ring. (Chemical Entities of Biological Interest Ontology, CHEBI_30763))
ABCG2, POR (Nitrofurantoin; An imidazolidine-2,4-dione that is hydantoin substituted at position 1 by a (5-nitro-2-furyl)methylene]amino group. An antibiotic that damages bacterial DNA. (Chemical Entities of Biological Interest Ontology, CHEBI_71415))
GART, PFAS (5'-Phosphoribosyl-N-formylglycinamide)
HSD17B7 (4a-Methyl-5a-cholesta-8,24-dien-3-one)
GALE, TGDS (dTDP-D-glucose; A dTDP-alpha-D-glucose that has formula C16H26N2O16P2. (Chemical Entities of Biological Interest Ontology, CHEBI_35248))
DPYD, DPYS (5,6-Dihydro-5-fluorouracil; A 9,11,15-octadecatrienoic acid that has formula C4H5FN2O2. (Chemical Entities of Biological Interest Ontology, CHEBI_80624))
MMAB (Adenosyl cobyrinic acid a,c diamide)
DYNLL1, EDN1, HBB, NOS1, NOS2, NOS3 (Nitric oxide; A nitrogen oxide which is a free radical, each molecule of which consists of one nitrogen and one oxygen atom. (Chemical Entities of Biological Interest Ontology, CHEBI_16480))
AMACR, SLC27A5 ((25R)-3alpha,7alpha,12alpha-Trihydroxy-5beta-cholestan-26-oyl-CoA; A 3alpha,7alpha,12alpha-trihydroxy-5beta-cholestan-26-oyl-CoA in which the carbon at position 25 of the steroidal side chain has R configuration. (Chemical Entities of Biological Interest Ontology, CHEBI_37642))
SULT2A1 (7-Hydroxymethyl-12-methylbenz[a]anthracene; A phenanthrene that has formula C20H16O. (Chemical Entities of Biological Interest Ontology, CHEBI_82559))
DDB1, DDB2, PUF60 (Pyrimidine; The parent compound of the pyrimidines; a diazine having the two nitrogens at the 1- and 3-positions. (Chemical Entities of Biological Interest Ontology, CHEBI_16898))
ADRA1A, SLC18A2 (Isometheptene)
GLB1, LCT (Lactose 6-phosphate; A lactose phosphate in which a single monophosphate substituent is placed at position 6 on the galactose ring of lactose. (Chemical Entities of Biological Interest Ontology, CHEBI_28339))
COQ5, COQ6 (2-Polyprenyl-6-methoxy-1,4-benzoquinone)
COQ3, COQ7 (2-Hexaprenyl-3-methyl-5-hydroxy-6-methoxy-1,4-benzoquinone)
ACOX1, ACOX3 (OPC8-CoA; An organic molecule that has formula C39H64N7O18P3S. (Chemical Entities of Biological Interest Ontology, CHEBI_80448))
DAO (D-Alanine; The D-enantiomer of alanine. (Chemical Entities of Biological Interest Ontology, CHEBI_15570))
ALDH4A1, GOT1, GOT2, PRODH (4-Hydroxy-L-glutamic acid; An amino dicarboxylic acid that is L-glutamic acid substituted by a hydroxy group at position 4. (Chemical Entities of Biological Interest Ontology, CHEBI_32811))
AKR1C4, AKR1D1 (11b,21-Dihydroxy-5b-pregnane-3,20-dione)
B4GALT6 (UDP-L-rhamnose; A UDP-rhamnose in which the rhamnose component has L-configuration. (Chemical Entities of Biological Interest Ontology, CHEBI_17454))
COQ5, COQ6 (2-Hexaprenyl-6-methoxy-1,4-benzoquinone; A polyprenylbenzoquinone that has formula C37H54O3. (Chemical Entities of Biological Interest Ontology, CHEBI_27752))
CES1, CES2, CES5A, LIPA (Ecgonine methyl ester; The O-debenzoyl analogue of cocaine. (Chemical Entities of Biological Interest Ontology, CHEBI_31529))
DPH5 (2-(3-carboxy-3-(trimethylammonio)propyl)-L-histidine)
BCHE, CYP19A1, PTGS2, TACR1 (Substance P)
ECHS1, EHHADH, HADHA (cis-2-Methyl-5-isopropylhexa-2,5-dienoyl-CoA; An organic molecule that has formula C31H50N7O17P3S. (Chemical Entities of Biological Interest Ontology, CHEBI_29714))
PGM1, PGM2, PNP, UPP1, UPP2 (Ribose 1-phosphate)
EPHX1 (Cis-stilbene oxide; A stilbene oxide that has formula C14H12O. (Chemical Entities of Biological Interest Ontology, CHEBI_50004))

Collection: HMDB Metabolites of Enzymes
